Organism: Homo sapiens
Source: miEAA, miRPathDB Reactome mature

microRNAs (1):
hsa-miR-4506

microRNA set: Transport of vitamins nucleosides and related molecules
